Organism: Homo sapiens
Source: Harmonizome dataset Reactome Pathways 2024
Set type: pathway
Association: protein-pathway associations from curated pathways
Measurement: association by literature curation

Genes (17):
ADPRM, DNPH1, GDA, ITPA, NT5C, NT5C1A, NT5C1B, NT5C2, NT5E, NUDT1, NUDT15, NUDT16, NUDT18, NUDT5, NUDT9, PNP, XDH

Gene set: Purine catabolism
Link: https://reactome.org/PathwayBrowser/#/R-HSA-74259
